Organism: Rattus norvegicus
Source: Reactome, Enrichment Map gene sets
Note: members projected from human orthologs

Genes (1):
C3

Pathway: Alternative complement activation
Identifier: R-RNO-173736.1
